KCNK18 (Homo sapiens): relations recorded in curated interaction databases

KCNK18 interacts with ACVR1 (BioGRID) [PMID 33961781]; ACVR2A (BioGRID) [PMID 33961781]; ADIPOR1 (BioGRID) [PMID 33961781]; BMPR1A (BioGRID) [PMID 33961781]; CD320 (BioGRID) [PMID 33961781]; CTDNEP1 (BioGRID) [PMID 33961781]; FUT8 (BioGRID) [PMID 33961781]; FZD8 (BioGRID) [PMID 33961781]; IFNGR1 (BioGRID) [PMID 33961781]; LRRC8A (BioGRID) [PMID 33961781]; MFAP3 (BioGRID) [PMID 33961781]; NDFIP1 (BioGRID) [PMID 33961781]; NDFIP2 (BioGRID) [PMID 33961781]; NOTCH3 (BioGRID) [PMID 33961781]; OCIAD1 (BioGRID) [PMID 33961781]; OMA1 (BioGRID) [PMID 33961781]; PCNX3 (BioGRID) [PMID 33961781]; PPP3CB (BioGRID) [PMID 33961781]; PPP3CC (BioGRID) [PMID 33961781]; PPP3R1 (BioGRID) [PMID 33961781]; PTPRD (BioGRID) [PMID 33961781]; RABAC1 (BioGRID) [PMID 33961781]; RMDN3 (BioGRID) [PMID 33961781]; TGFBR1 (BIND/BioGRID/HPRD) [PMID 15761153]; TGFBR2 (BIND/BioGRID/HPRD) [PMID 15761153].
KCNK18 interacts with TMEM179B (BioGRID) [PMID 33961781]; TMEM223 (BioGRID) [PMID 33961781]; UGCG (BioGRID) [PMID 33961781].